Organism: Homo sapiens
Source: DSigDB
Evidence: kinase inhibitor profiling, Roche panel

Targets (1):
- CLK4 (CDC like kinase 4): Ki 10.0 nM

Compound: 732983-37-8
